# PMC8851282-mmc2.xlsx-abt down-Gene Name

Organism: Homo sapiens
Source: Enrichr library Rummagene signatures
Set type: gene sets mined from supplementary tables of open-access papers
Resource: https://rummagene.com/

Labelled down (429):
ABCA8, ABI3BP, ACAP2, ACKR3, ACTB, ADAMTS5, ADGRL4, ADRB2, AEBP1, AGMO, AHNAK2, AKAP12, ALYREF, ANXA3, AP1S2, APOE, APP, ARHGAP17, ARHGAP20, ARHGAP5, ARID1B, ARIH1, ARL6IP1, ASPN, ATAD1,
ATP2B1, ATP5ME, ATP6AP2, ATP6V1G1, ATRAID, AUTS2, AZIN1, BHLHE41, BLOC1S4, BMP1, BMP2, BMPR2, BTG1, C1D, C1QTNF2, CA8, CALCRL, CALM2, CAMK1, CAMK2D, CAMTA1, CAPZA2, CAV2, CBX3, CCL2,
CCN1, CCNT2, CCT7, CD36, CD81, CDC50A, CDH5, CDKN1C, CDKN2A, CFH, CIAO2B, CIRBP, CLEC3B, CLTC, CNOT4, COL1A1, COL1A2, COL3A1, COL5A3, COPB1, COPS5, COPZ1, COQ10B, COXFA4L2, CP,
CPEB4, CPXM1, CPXM2, CPZ, CREBBP, CRYAB, CTNNBIP1, CTSK, CXCL12, DACT1, DACT2, DBI, DDB1, DDR2, DDX3Y, DDX6, DENND5A, DKK2, DNAJA1, DNAJA4, DNAJB1, DNAJB4, DNAJB9, DPEP1, DPM1,
DPYSL2, DUSP1, ECM1, ECM2, ECSCR, EFNA1, EFR3A, EGFL6, EGFR, EHD2, EIF3M, EMC2, ENY2, ERRFI1, ETS2, F3, FBLN1, FBLN5, FBLN7, FBXO30, FDPS, FDX1, FGF7, FKBP3, FLRT2,
FNIP1, FST, FTL, FUBP1, G0S2, GABARAPL2, GADD45G, GASK1B, GCLC, GEM, GGH, GJA1, GLTP, GNA13, GNAI3, GNG11, GPC3, GRB10, GSN, GSTM1, GSTM5, H1-0, HERPUD1, HES1, HIF1A,
HIVEP2, HK2, HMCN2, HMGCS1, HMGN3, HMOX1, HNRNPK, HNRNPLL, HNRNPR, HNRNPU, HPCAL1, HSP90AA1, HSP90AA4P, HSPA1A, HSPA1B, HSPA5, HSPA8, HSPB1, HSPD1, HSPE1, HSPH1, HUWE1, IDH1, IDNK, IER2,
IFT43, IGF1R, IGFBP3, IGFBP5, IMMT, INSIG1, IRF2BP2, IRS2, IST1, ITGA6, ITIH5, ITM2A, JMJD1C, JUN, JUNB, KCTD12, KDM2A, KDM6B, KDM7A, KDSR, KHDC4, KIF1B, KMT2C, KRCC1, KRIT1,
KRTDAP, LAMA2, LAMB1, LAMP2, LIMCH1, LIN7C, LPP, LUM, LY96, MAFF, MAFK, MAN1A1, MAP1B, MAP3K1, MARCKS, MARF1, MAT2A, MATR3, MBNL1, MED10, MED13, MED21, MED7, METAP2, MGST3,
MMP2, MORF4L1, MPZL1, MRPL42, MSMO1, MT-CO1, MT-CO3, MT-CYB, MT-ND4L, MYCBP2, MYOC, NAA15, NAA50, NAV1, NCKAP1, NDUFB2, NFAT5, NFIA, NFIC, NFKB1, NFKBIZ, NID2, NKTR, NOTCH2, NOVA1,
NPTN, NR3C1, NR4A1, NRIP1, NRP1, NUFIP2, NUPR1, OGN, OSBPL9, OTUD1, OXCT1, PAM, PBRM1, PCBD2, PCDH18, PCM1, PDGFA, PDS5B, PENK, PGF, PHLDA1, PI15, PI16, PID1, PIK3R1,
PIP4P1, PJA2, PLAGL1, PLIN2, PLSCR4, PLTP, PNISR, POLR1H, PPP1CB, PPP1R15A, PPP2R1A, PPP6C, PRMT2, PROS1, PRRC2C, PRRX1, PRSS23, PSMB8, PSMD1, PTN, PTP4A1, PTPN12, PURB, QKI, QPCT,
R3HDM1, RAB11B, RAB5A, RAD23A, RALBP1, RAMP1, RAP1A, RAP1B, RAP1BL, RAPGEF6, RBFOX2, RBM6, RBMS3, RBP1, RBPJ, RCHY1, RCN2, REEP3, RGMB, RNF13, RNF130, RNFT1, RSBN1L, RXYLT1, SCN7A,
SDCBP, SEMA3C, SERPINF1, SET, SETSIP, SGK1, SKIL, SLC38A10, SLC5A3, SLIT3, SMAP1, SMARCA2, SMCO4, SMOC2, SNAPC5, SNTB2, SPARC, SPRY2, SPTSSA, SPTY2D1, SRPK2, SRPX, SRRM2, SRSF7, SRSF9,
SRXN1, STARD3NL, STIP1, STK24, STMN4, STXBP1, SULF1, SULT1E1, SVEP1, SVIL, SWT1, TAF7, TALDO1, TAOK3, TCF7L2, TEN1, TGFB2, TGFBI, TIMM17A, TIMM8B, TIPARP, TM2D1, TM9SF2, TMED10, TMED5,
TMED7, TMED7-TICAM2, TMEM237, TMEM256, TMEM263, TMEM41B, TMEM43, TNFRSF1A, TNXA, TNXB, TOP1, TOP2B, TOR1AIP2, TP53I13, TRA2B, TRIM35, TRIOBP, TRPM7, TSC22D1, TSC22D2, TSHZ1, TVP23B, TVP23C, TVP23C-CDRT4, UBAP1,
UBB, UBC, UBE2B, UBE2L3, UBE2L5, UBE2L6, UBE2V2, UGCG, UQCC3, VAMP7, VAPB, VLDLR, VPS35, WASF2, WDR26, WIPF1, WNK1, WNT5A, WSB1, YOD1, ZC3H15, ZCCHC24, ZCRB1, ZDHHC20, ZEB2,
ZFAND6, ZFHX3, ZFP36L1, ZFP36L2

Study: PMC8851282
